# nemaline myopathy 5A

Organism: Xenopus laevis
Source: Alliance of Genome Resources disease annotations
Evidence codes: IEA electronic annotation

A nemaline myopathy that has material basis in autosomal recessive inheritance of a homozygous mutation in the TNNT1 gene on chromosome 19q13, with infantile onset.

Associated genes (2):
- tnnt1.L (troponin T1, slow skeletal type L homeolog): implicated via orthology, IEA based on TNNT1 (Hsa)
- tnnt1.S (troponin T1, slow skeletal type S homeolog): implicated via orthology, IEA based on TNNT1 (Hsa)

Identifier: DOID:0110936
Synonyms: Amish nemaline myopathy; ANM; NEM5; nemaline myopathy 5, Amish type; nemaline myopathy, Amish type; nemaline myopathy, caused by mutation in the troponin t1 gene
Parent terms: is a autosomal recessive disease; is a nemaline myopathy 5
